Organism: Homo sapiens
Source: miEAA, miRWalk Organs mature

microRNAs (1):
hsa-miR-206

microRNA set: Sarcolemma
